Organism: Mus musculus
Source: RegNetwork

Targets (148):
- 9430038I01Rik (RIKEN cDNA 9430038I01 gene)
- A630012P03Rik (RIKEN cDNA A630012P03 gene)
- Abcg4 (ATP binding cassette subfamily G member 4)
- Acadvl (acyl-Coenzyme A dehydrogenase, very long chain)
- Adgrl3 (adhesion G protein-coupled receptor L3)
- Aifm1 (apoptosis-inducing factor, mitochondrion-associated 1)
- Ap2m1 (adaptor-related protein complex 2, mu 1 subunit)
- Aqp8 (aquaporin 8)
- Arid3b (AT-rich interaction domain 3B)
- Arrb1 (arrestin, beta 1)
- Aup1 (ancient ubiquitous protein 1)
- Aym1 (activator of yeast meiotic promoters 1)
- B2m (beta-2 microglobulin)
- Barx1 (BarH-like homeobox 1)
- BC013529
- BC024479
- Bcl2l11 (BCL2 like 11)
- Bcl3 (B cell leukemia/lymphoma 3)
- Btnl2 (butyrophilin-like 2)
- C87436 (expressed sequence C87436)
- Cbx1 (chromobox 1)
- Celsr2 (cadherin, EGF LAG seven-pass G-type receptor 2)
- Cgn (cingulin)
- Chd3 (chromodomain helicase DNA binding protein 3)
- Chd8 (chromodomain helicase DNA binding protein 8)
- Chd9 (chromodomain helicase DNA binding protein 9)
- Chrm3 (cholinergic receptor, muscarinic 3, cardiac)
- Ciart (circadian associated repressor of transcription)
- Col1a1 (collagen, type I, alpha 1)
- Coro2a (coronin, actin binding protein 2A)
- Cpped1 (calcineurin-like phosphoesterase domain containing 1)
- Cux1 (cut-like homeobox 1)
- Cxcr3 (C-X-C motif chemokine receptor 3)
- Cyp2j13 (cytochrome P450, family 2, subfamily j, polypeptide 13)
- Dapk1 (death associated protein kinase 1)
- Dcaf11 (DDB1 and CUL4 associated factor 11)
- Defb25 (defensin beta 25)
- Defb42 (defensin beta 42)
- Dlg3 (discs large MAGUK scaffold protein 3)
- Dscam (DS cell adhesion molecule)
- Dync2li1 (dynein cytoplasmic 2 light intermediate chain 1)
- Eif2s1 (eukaryotic translation initiation factor 2, subunit 1 alpha)
- Eif4e (eukaryotic translation initiation factor 4E)
- Elp3 (elongator acetyltransferase complex subunit 3)
- Enpp2 (ectonucleotide pyrophosphatase/phosphodiesterase 2)
- Eps8l3 (EPS8-like 3)
- Ercc1 (excision repair cross-complementing rodent repair deficiency, complementation group 1)
- Fbxw11 (F-box and WD-40 domain protein 11)
- Foxd3 (forkhead box D3)
- Foxf2 (forkhead box F2)
- Fxyd7 (FXYD domain-containing ion transport regulator 7)
- Fzd5 (frizzled class receptor 5)
- Gabrg2 (gamma-aminobutyric acid type A receptor, subunit gamma 2)
- Gpr149 (G protein-coupled receptor 149)
- Gtf3c2 (general transcription factor IIIC, polypeptide 2, beta)
- H2-Ob (histocompatibility 2, O region beta locus)
- Hecw2 (HECT, C2 and WW domain containing E3 ubiquitin protein ligase 2)
- Hsd3b5 (hydroxy-delta-5-steroid dehydrogenase, 3 beta- and steroid delta-isomerase 5)
- Hspb6 (heat shock protein family B (small) member 6)
- Igsf3 (immunoglobulin superfamily, member 3)
- Ilrun (inflammation and lipid regulator with UBA-like and NBR1-like domains)
- Inppl1 (inositol polyphosphate phosphatase-like 1)
- Itgb4 (integrin beta 4)
- Jade1 (jade family PHD finger 1)
- Jade2 (jade family PHD finger 2)
- Kcna1 (potassium voltage-gated channel, shaker-related subfamily, member 1)
- Kcp (kielin/chordin-like protein)
- Kpna6 (karyopherin subunit alpha 6)
- Lats1 (large tumor suppressor)
- Lcn4 (lipocalin 4)
- Ldoc1 (regulator of NFKB signaling)
- Liph (lipase H)
- Lsm2 (LSM2 homolog, U6 small nuclear RNA and mRNA degradation associated)
- Luzp1 (leucine zipper protein 1)
- Map3k10 (mitogen-activated protein kinase kinase kinase 10)
- Map9 (microtubule-associated protein 9)
- Mat2a (methionine adenosyltransferase 2A)
- Mcph1 (microcephaly, primary autosomal recessive 1)
- Mcpt2 (mast cell protease 2)
- Mecp2 (methyl CpG binding protein 2)
- Mex3c (mex3 RNA binding family member C)
- Mfap4 (microfibrillar-associated protein 4)
- Mid1 (midline 1)
- Ms4a3 (membrane-spanning 4-domains, subfamily A, member 3)
- Ncdn (neurochondrin)
- Nckap5l (NCK-associated protein 5-like)
- Nedd8 (neural precursor cell expressed, developmentally down-regulated gene 8)
- Nefl (neurofilament, light polypeptide)
- Nrbp1 (nuclear receptor binding protein 1)
- Obsl1 (obscurin-like 1)
- Onecut2 (one cut domain, family member 2)
- Ophn1 (oligophrenin 1)
- Osbp (oxysterol binding protein)
- Otud5 (OTU domain containing 5)
- Pard3 (par-3 family cell polarity regulator)
- Pcdh8 (protocadherin 8)
- Pdcd10 (programmed cell death 10)
- Pde4b (phosphodiesterase 4B, cAMP specific)
- Peg10 (paternally expressed 10)
- Phox2a (paired-like homeobox 2a)
- Pola1 (polymerase (DNA directed), alpha 1)
- Ppme1 (protein phosphatase methylesterase 1)
- Ppp4r1 (protein phosphatase 4, regulatory subunit 1)
- Pramel25 (PRAME like 25)
- Prim1 (DNA primase, p49 subunit)
- Prl5a1 (prolactin family 5, subfamily a, member 1)
- Ptgfr (prostaglandin F receptor)
- Ptprf (protein tyrosine phosphatase receptor type F)
- Pygm (muscle glycogen phosphorylase)
- R3hdm2 (R3H domain containing 2)
- Rap2a (RAS related protein 2a)
- Rasgef1c (RasGEF domain family, member 1C)
- Rasl10a (RAS-like, family 10, member A)
- Rc3h1 (RING CCCH (C3H) domains 1)
- Rhoj (ras homolog family member J)
- Rnf38 (ring finger protein 38)
- Rpusd4 (RNA pseudouridylate synthase domain containing 4)
- S100a1 (S100 calcium binding protein A1)
- Scg2 (secretogranin II)
- Sec31b (SEC31 homolog B, COPII coat complex component)
- Sema3b (sema domain, immunoglobulin domain (Ig), short basic domain, secreted, (semaphorin) 3B)
- Slc39a13 (solute carrier family 39 (metal ion transporter), member 13)
- Snap91 (synaptosomal-associated protein 91)
- Snca (synuclein, alpha)
- Sowaha (sosondowah ankyrin repeat domain family member A)
- Sp2 (Sp2 transcription factor)
- Spats2l (spermatogenesis associated, serine-rich 2-like)
- Spns3 (SPNS lysolipid transporter 3, sphingosine-1-phosphate (putative))
- Srpra (signal recognition particle receptor alpha)
- Srsf1 (serine and arginine-rich splicing factor 1)
- Ssbp3 (single-stranded DNA binding protein 3)
- Stmn1 (stathmin 1)
- Syn1 (synapsin I)
- Syne1 (spectrin repeat containing, nuclear envelope 1)
- Syvn1 (synovial apoptosis inhibitor 1, synoviolin)
- Tcp11x2 (t-complex 11 family, X-linked 2)
- Tgm2 (transglutaminase 2, C polypeptide)
- Tmc2 (transmembrane channel-like gene family 2)
- Tpx2 (TPX2, microtubule-associated)
- Trpm4 (transient receptor potential cation channel, subfamily M, member 4)
- Tshz1 (teashirt zinc finger family member 1)
- Tyro3 (TYRO3 protein tyrosine kinase 3)
- Vezf1 (vascular endothelial zinc finger 1)
- Zc3h7a (zinc finger CCCH type containing 7 A)
- Zdhhc15 (zinc finger, DHHC domain containing 15)
- Zfp362 (zinc finger protein 362)
- Zfp593 (zinc finger protein 593)
- Zic3 (zinc finger protein of the cerebellum 3)

Regulator: mmu-miR-695 (microRNA 695)
